Set: autophagosome membrane (GO:0000421)
Species: Caenorhabditis elegans
Database: WormEnrichr library GO Cellular Component GeneRIF
Set type: genes linked to the term through PubMed papers that mention both

Genes (9):
lgg-2, rab-10, vps-32.1, cps-6, unc-104, lgg-1, atg-9, phb-2, vps-39
